uterus morphogenesis
Homo sapiens, Gene Ontology annotations

The process in which anatomical structures of the uterus are generated and organized.

Identifier: GO:0061038
Parent terms: is a developmental process involved in reproduction; is a animal organ morphogenesis; part of uterus development
Aspect: biological process
Evidence codes: IEA electronic annotation; IMP mutant phenotype

Genes annotated directly (3):
- WNT7A (Wnt family member 7A): involved in, IEA
- STRA6 (signaling receptor and transporter of retinol STRA6): involved in, IMP PMID:17273977
- NIPBL (NIPBL cohesin loading factor): involved in, IMP PMID:19242925
